Organism: Homo sapiens
Source: miEAA, NPInter precursor

microRNAs (4):
- hsa-mir-122
- hsa-mir-150
- hsa-mir-210
- hsa-mir-6807

microRNA set: AES
